Organism: Sus scrofa
Source: Gene Ontology annotations
Aspect: molecular function
Evidence codes: IBA biological aspect of ancestor; IEA electronic annotation

Genes annotated directly (2):
- FNTA: contributes to, IEA | enables, IEA
- FNTB: contributes to, IBA; IEA | enables, IEA

GO term: protein farnesyltransferase activity
Catalysis of the reaction: L-cysteinyl-[protein] + (2E,6E)-farnesyl diphosphate = S-(2E,6E)-farnesyl-L-cysteinyl-[protein] + diphosphate.
Identifier: GO:0004660
Synonyms: protein-cysteine farnesyltransferase activity
Parent terms: is a protein prenyltransferase activity
